Organism: Rattus norvegicus
Source: Rat Genome Database disease ontology annotations
Further genes annotated only to more specific terms: 639
Evidence codes: ISO sequence orthology

Genes annotated directly (1):
- Cga (glycoprotein hormones, alpha polypeptide): ISO from CTD PMID:20146381

Disease: adrenal gland disease
An endocrine system disease that is located in the adrenal gland.
Identifier: DOID:9553
Synonyms: adrenal gland diseases
Parent terms: is a endocrine system disease
Child terms with annotated genes: congenital adrenal hyperplasia (18); familial glucocorticoid deficiency (4); corticosteroid-binding globulin deficiency (1); adrenal cortex disease (579); Adrenal Gland Neoplasms (546); 46,XX Sex Reversal with Dysgenesis of Kidneys, Adrenals, and Lungs (1); Adrenal Insufficiency (59)
